Relations of Homo sapiens CST3 in curated interaction databases, through Pathway Commons

CST3 interacts with ADGRG2 (HPRD) [PMID 15174051]; ADRA1B (HPRD) [PMID 15174051]; AGA (HPRD) [PMID 15174051]; AHSG (HPRD) [PMID 15174051]; AKAP9 (HPRD) [PMID 1731767]; ALB (IntAct/BioGRID/HPRD) [PMID 15174051]; AMPD3 (HPRD) [PMID 15174051]; AP1M1 (HPRD) [PMID 15174051]; AP4E1 (HPRD) [PMID 15174051]; APOA1 (HPRD) [PMID 15174051]; APOA2 (HPRD) [PMID 15174051]; APOA4 (HPRD) [PMID 15174051]; APOC1 (HPRD) [PMID 15174051]; APOC2 (HPRD) [PMID 15174051]; APOC3 (HPRD) [PMID 15174051]; APOE (HPRD) [PMID 15174051]; APP (IntAct) [PMID 32814053]; ATM (HPRD) [PMID 15174051]; ATXN1 (IntAct/BioGRID/HPRD) [PMID 16713569]; BBC3 (HPRD) [PMID 15174051]; BIRC6 (BioGRID) [PMID 33961781]; C4A (BioGRID/HPRD) [PMID 2304899]; CABLES1 (HPRD) [PMID 15174051]; CAMTA1 (HPRD) [PMID 15174051]; CDC45 (HPRD) [PMID 15174051].
CST3 interacts with CDCP1 (HPRD) [PMID 15174051]; CEP44 (HPRD) [PMID 15174051]; CFB (HPRD) [PMID 15174051]; CFD (HPRD) [PMID 15174051]; CFH (HPRD) [PMID 15174051]; CHKB (HPRD) [PMID 15174051]; CLCA2 (HPRD) [PMID 15174051]; CNOT1 (HPRD) [PMID 15174051]; CRB1 (HPRD) [PMID 15174051]; CROT (HPRD) [PMID 15174051]; CSTB (BioGRID) [PMID 1996959]; CTSB (BioGRID/HPRD) [PMID 1996959, 14503883, 22693552, 33961781]; CTSC (BioGRID) [PMID 33961781]; CTSD (HPRD) [PMID 2013314]; CTSH (BioGRID) [PMID 33961781]; CTSL (BioGRID/HPRD) [PMID 10428479, 15174051, 33961781]; CTSO (BioGRID) [PMID 33961781]; CTSS (HPRD) [PMID 7890620]; CTSV (BioGRID) [PMID 33961781]; DCD (HPRD) [PMID 15174051]; DDX31 (IntAct/BioGRID) [PMID 28514442, 33961781]; DERL1 (HPRD) [PMID 15174051]; DGKG (HPRD) [PMID 15174051]; DICER1 (HPRD) [PMID 15174051]; DMD (HPRD) [PMID 15174051].
CST3 interacts with F2 (HPRD) [PMID 15174051]; F7 (HPRD) [PMID 15174051]; FAM20C (IntAct) [PMID 22582013]; FGA (HPRD) [PMID 15174051]; FN1 (HPRD) [PMID 15174051]; GABBR1 (HPRD) [PMID 15174051]; GARIN5B (HPRD) [PMID 15174051]; GCN1 (HPRD) [PMID 15174051]; GFAP (HPRD) [PMID 15174051]; GJC2 (HPRD) [PMID 15174051]; GRAP2 (HPRD) [PMID 15174051]; GSN (HPRD) [PMID 15174051]; HP (HPRD) [PMID 15174051]; HPCA (BioGRID) [PMID 33961781]; HPX (HPRD) [PMID 15174051]; HSPA8 (BioGRID) [PMID 32687490]; IGDCC4 (HPRD) [PMID 15174051]; IGHG1 (HPRD) [PMID 15174051]; IGKC (HPRD) [PMID 15174051]; ITGA2 (HPRD) [PMID 15174051]; ITGB5 (HPRD) [PMID 15174051]; ITIH1 (HPRD) [PMID 15174051]; JARID2 (HPRD) [PMID 15174051]; KCNMA1 (HPRD) [PMID 15174051]; KLK3 (HPRD) [PMID 15174051].
CST3 interacts with KRT1 (HPRD) [PMID 15174051]; KRT10 (HPRD) [PMID 15174051]; KRT13 (HPRD) [PMID 15174051]; KRT14 (HPRD) [PMID 15174051]; KRT16 (HPRD) [PMID 15174051]; KRT5 (HPRD) [PMID 15174051]; KRT6A (HPRD) [PMID 15174051]; KRT6B (HPRD) [PMID 15174051]; KRT9 (HPRD) [PMID 15174051]; LAT (HPRD) [PMID 15174051]; LDB3 (HPRD) [PMID 15174051]; LGMN (BioGRID) [PMID 33961781]; LNPEP (BioGRID) [PMID 33961781]; ME1 (BioGRID) [PMID 33961781]; MIA2 (HPRD) [PMID 15174051]; MYL4 (HPRD) [PMID 15174051]; NCOA3 (HPRD) [PMID 15174051]; NLRC4 (HPRD) [PMID 15174051]; NPHS1 (HPRD) [PMID 15174051]; OBSL1 (HPRD) [PMID 15174051]; OR2T6 (HPRD) [PMID 15174051]; OR3A2 (HPRD) [PMID 15174051]; OR8D2 (HPRD) [PMID 15174051]; PALB2 (HPRD) [PMID 15174051]; PCDH1 (HPRD) [PMID 15174051].
CST3 interacts with PCED1B (HPRD) [PMID 15174051]; PDE4B (HPRD) [PMID 15174051]; PDZRN4 (HPRD) [PMID 15174051]; PEG3 (HPRD) [PMID 15174051]; PF4V1 (HPRD) [PMID 15174051]; PLA2G4F (HPRD) [PMID 15174051]; PLAG1 (HPRD) [PMID 15174051]; POU6F2 (HPRD) [PMID 15174051]; PPBP (HPRD) [PMID 15174051]; PRG4 (HPRD) [PMID 15174051]; PRSS3 (HPRD) [PMID 15174051]; QTRT2 (HPRD) [PMID 15174051]; RANBP2 (HPRD) [PMID 15174051]; RANBP3 (HPRD) [PMID 15174051]; RESF1 (HPRD) [PMID 15174051]; RLF (HPRD) [PMID 15174051]; RNF115 (BioGRID) [PMID 22315970]; RYR2 (HPRD) [PMID 15174051]; SACS (HPRD) [PMID 15174051]; SAPCD2 (BioGRID) [PMID 33961781]; SCAF1 (HPRD) [PMID 15174051]; SCN5A (HPRD) [PMID 15174051]; SEC61B (HPRD) [PMID 15174051]; SEMA6C (HPRD) [PMID 15174051]; SERPING1 (HPRD) [PMID 15174051].
CST3 interacts with SETX (HPRD) [PMID 15174051]; SGO2 (HPRD) [PMID 15174051]; SH3BP5 (HPRD) [PMID 15174051]; SLA2 (HPRD) [PMID 15174051]; SLC1A5 (HPRD) [PMID 15174051]; SLC25A13 (HPRD) [PMID 15174051]; SLC9A8 (HPRD) [PMID 15174051]; SORBS3 (HPRD) [PMID 15174051]; SPAST (HPRD) [PMID 15174051]; SPATA31A7 (HPRD) [PMID 15174051]; ST13 (HPRD) [PMID 15174051]; TEX101 (IntAct/BioGRID) [PMID 30097533]; TGOLN2 (BioGRID) [PMID 35696571]; THRAP3 (HPRD) [PMID 15174051]; TIAM1 (HPRD) [PMID 15174051]; TLN2 (HPRD) [PMID 15174051]; TMEM115 (HPRD) [PMID 15174051]; TRAPPC11 (HPRD) [PMID 15174051]; TRIM67 (BioGRID) [PMID 36215168]; TSC22D1 (HPRD) [PMID 15174051]; TTN (HPRD) [PMID 15174051]; TTPAL (HPRD) [PMID 15174051]; TTR (HPRD) [PMID 15174051]; ZER1 (BioGRID) [PMID 33961781]; ZNF232 (HPRD) [PMID 15174051].
CST3 interacts with ZNF292 (HPRD) [PMID 15174051]; ZNG1A (BioGRID) [PMID 33961781]; ZRANB1 (BioGRID) [PMID 35944360].